microRNA set: GO0001654 eye development
Species: Mus musculus
Database: miEAA, miRWalk GO mature

microRNAs (14):
mmu-miR-106b-5p, mmu-miR-134-5p, mmu-miR-136-5p, mmu-miR-15a-5p, mmu-miR-17-5p, mmu-miR-19b-3p, mmu-miR-20a-5p, mmu-miR-26a-5p, mmu-miR-301b-3p, mmu-miR-340-5p, mmu-miR-455-3p, mmu-miR-503-5p, mmu-miR-758-3p, mmu-miR-7b-5p
